# Ehlers-Danlos syndrome

Organism: Rattus norvegicus
Source: Rat Genome Database disease ontology annotations
Evidence codes: ISO sequence orthology; ISS sequence or structural similarity

A collagen disease that is characterized by extremely flexible joints, elastic skin, and excessive bruising caused by a heritable defect in collagen synthesis, which leads to marked healing difficulties. EDS has five cardinal signs, which may be present to some degree in all of the subtypes. These five cardinal signs are skin fragility, blood vessel fragility, skin hyperelasticity, joint hypermobility, and characteristic subcutaneous nodules.

Genes annotated directly (26):
- Adamts2 (ADAM metallopeptidase with thrombospondin type 1 motif, 2): ISO from ClinVar PMID:22863189 | susceptibility, ISO PMID:10417273
- Atp7a (ATPase copper transporting alpha): ISO from ClinVar PMID:10570920
- B4galt7 (beta-1,4-galactosyltransferase 7): ISO from ClinVar PMID:25741868 | susceptibility, ISO PMID:10473568
- C1r (complement C1r): ISO from ClinVar
- Chst14 (carbohydrate sulfotransferase 14): ISO from ClinVar PMID:25741868
- Col12a1 (collagen type XII alpha 1 chain): ISO from ClinVar PMID:28492532
- Col1a1 (collagen type I alpha 1 chain): ISO from ClinVar PMID:10739762; ISO PMID:24443344; ISS from MouseDO
- Col1a2 (collagen type I alpha 2 chain): ISO from ClinVar PMID:11288717; ISO PMID:15077201
- Col3a1 (collagen type III alpha 1 chain): ISO from CTD; ISO PMID:10706896; ISO PMID:1370809; 3 more
- Col5a1 (collagen type V alpha 1 chain): ISO from ClinVar PMID:10777716; ISO PMID:10777716; ISO PMID:11278977; 2 more
- Col5a2 (collagen type V alpha 2 chain): ISO from ClinVar PMID:11940702; ISO PMID:9425231
- Dcn (decorin): ISS from MouseDO
- Dse (dermatan sulfate epimerase): ISO from ClinVar PMID:25741868
- Fbn2 (fibrillin 2): ISO from ClinVar PMID:16835936
- Flna (filamin A): ISO from ClinVar PMID:25741868
- Lox (lysyl oxidase): ISO PMID:8638917
- Plod1 (procollagen-lysine, 2-oxoglutarate 5-dioxygenase 1): ISO from ClinVar PMID:10874315; ISS from MouseDO
- Prdm5 (PR/SET domain 5): ISO from ClinVar PMID:25741868
- Slc39a13 (solute carrier family 39 member 13): ISO from CTD PMID:18985159; ISO PMID:18985159; ISO from ClinVar PMID:25741868
- Smad3 (SMAD family member 3): ISO from ClinVar PMID:24033266
- Tgfb1 (transforming growth factor, beta 1): ISO PMID:24399159
- Tgfb2 (transforming growth factor, beta 2): ISO from ClinVar PMID:25741868
- Tgfbr1 (transforming growth factor, beta receptor 1): ISO from ClinVar PMID:24033266
- Tgfbr2 (transforming growth factor, beta receptor 2): ISO from ClinVar PMID:16791849
- Tnxb (tenascin XB): ISO PMID:11642233; ISO from ClinVar PMID:23620400
- Zfp469 (zinc finger protein 469): ISO from ClinVar PMID:23642083

Further genes annotated to more specific terms (20):
Adamts13, Aebp1, B3galt6, C1s, Dnajb6, Fkbp14, Lcn9, Lum, Med12, Mfn2, Myh11, Nop10, Ntng2, Pex10, Slc2a10, Spaca9, Thbs2, Thsd7b, Ttf1, Vps13d

Identifier: DOID:13359
Synonyms: cutis elastica; cutis hyperelastica; Ehlers Danlos Disease; elastic skin
Parent terms: is a syndrome; is a vascular hemostatic disease; is a collagen disease; is a Skin Abnormalities; is a Genetic Skin Diseases
Child terms with annotated genes: Ehlers-Danlos syndrome spondylodysplastic type 2 (3); Ehlers-Danlos syndrome classic type 2 (5); Ehlers-Danlos syndrome cardiac valvular type (2); Ehlers-Danlos syndrome classic-like 1 (1); Ehlers-Danlos syndrome classic-like 2 (1); Ehlers-Danlos syndrome kyphoscoliotic type 1 (3); Ehlers-Danlos syndrome kyphoscoliotic type 2 (1); Ehlers-Danlos syndrome musculocontractural type 1 (1); Ehlers-Danlos syndrome musculocontractural type 2 (1); Ehlers-Danlos syndrome spondylodysplastic type 1 (2); Ehlers-Danlos syndrome spondylodysplastic type 3 (2); Ehlers-Danlos syndrome periodontal type 1 (1); Ehlers-Danlos syndrome periodontal type 2 (2); occipital horn syndrome (1); X-linked cardiac valvular dysplasia (1); Ehlers-Danlos syndrome classic type 1 (19); Ehlers-Danlos syndrome hypermobility type (2); Ehlers-Danlos Syndrome Type 4 (1); Ehlers-Danlos syndrome classic-like 3 (1); Ehlers-Danlos Syndrome Type 7 (5); Brittle Cornea Syndrome (2); Combined Osteogenesis Imperfecta and Ehlers-Danlos Syndrome (2)
